Structure: MSpp
Species: Caenorhabditis elegans
Database: WormBase anatomy annotations
Description: embryonic cell
Identifier: WBbt:0006255
Parent terms: is a embryonic cell

Genes expressed here (17):
- ceh-51 (Homeobox protein ceh-51): WBPaper00034727
- egl-18 (Putative transcription factor egl-18): WBPaper00004833
- elt-6 (Transcription factor elt-6): WBPaper00004833
- gsr-1 (Glutathione reductase, mitochondrial): WBPaper00049591
- hlh-1 (Myoblast determination protein 1 homolog): WBPaper00001358; WBPaper00031983
- hlh-25 (Helix-loop-helix protein 25): WBPaper00025235
- hlh-27 (BHLH domain-containing protein): WBPaper00025235
- inx-3 (Innexin-3): WBPaper00005835
- med-1 (GATA-type domain-containing protein): WBPaper00004636
- mes-3 (Polycomb protein mes-3): WBPaper00005019
- mrg-1 (Mortality factor related protein 1): WBPaper00028985
- ngn-1 (Helix-loop-helix protein ngn-1): WBPaper00059537
- nhr-2 (Nuclear hormone receptor family member nhr-2): WBPaper00040986; WBPaper00002779
- plp-1 (Transcriptional activator plp-1): WBPaper00032400
- scc-1 (Sister chromatid cohesion protein 1): WBPaper00005937
- sun-1 (Sun domain-containing protein 1): WBPaper00006526
- unc-40 (Netrin receptor unc-40): WBPaper00002571

Genes expressed here: WBPaper00040986 (4):
- sdz-28 (BTB domain-containing protein)
- F38C2.7 (C3H1-type domain-containing protein)
- ref-1 (Regulator of fusion ref-1)
- egl-27 (Egg-laying defective protein 27;GATA-type domain-containing protein)

Genes expressed here: WBPaper00024645 (8):
sdz-36, sdz-31, tbx-35, sdz-38, nit-1, sdz-1, sdz-33, sdz-4
